MEDAZEPAM
Homo sapiens, Probes & Drugs

Targets (26):
- GABRG2 (gamma-aminobutyric acid type A receptor subunit gamma2): positive allosteric modulator; biochemical pActivity 6.28
- GABRB2 (gamma-aminobutyric acid type A receptor subunit beta2): positive allosteric modulator; biochemical pActivity 6.28
- PTGS2 (prostaglandin-endoperoxide synthase 2): biochemical pActivity 4.75
- HTR2C (5-hydroxytryptamine receptor 2C): biochemical pActivity 4.6
- NR1I2 (nuclear receptor subfamily 1 group I member 2): biochemical pActivity 5.51
- GABRB3 (gamma-aminobutyric acid type A receptor subunit beta3): positive allosteric modulator; biochemical pActivity 6.28
- GABRA1 (gamma-aminobutyric acid type A receptor subunit alpha1): positive allosteric modulator; biochemical pActivity 6.28
- GABRG1 (gamma-aminobutyric acid type A receptor subunit gamma1): positive allosteric modulator; biochemical pActivity 6.28
- GABRA5 (gamma-aminobutyric acid type A receptor subunit alpha5): positive allosteric modulator; biochemical pActivity 6.28
- GABRB1 (gamma-aminobutyric acid type A receptor subunit beta1): positive allosteric modulator; biochemical pActivity 6.28
- GABRA3 (gamma-aminobutyric acid type A receptor subunit alpha3): positive allosteric modulator; biochemical pActivity 6.28
- GABRQ (gamma-aminobutyric acid type A receptor subunit theta): positive allosteric modulator; biochemical pActivity 6.28
- GABRD (gamma-aminobutyric acid type A receptor subunit delta): positive allosteric modulator; biochemical pActivity 6.28
- GABRP (gamma-aminobutyric acid type A receptor subunit pi): positive allosteric modulator; biochemical pActivity 6.28
- ADORA3 (adenosine A3 receptor): biochemical pActivity 4.82
- SLC6A3 (solute carrier family 6 member 3): biochemical pActivity 4.66
- ADRA1A (adrenoceptor alpha 1A): cellular pActivity 4.72
- GABRE (gamma-aminobutyric acid type A receptor subunit epsilon): positive allosteric modulator; biochemical pActivity 6.28
- PTGS1 (prostaglandin-endoperoxide synthase 1): biochemical pActivity 4.8
- CHRNA4 (cholinergic receptor nicotinic alpha 4 subunit): biochemical pActivity 4.52
- PDE4D (phosphodiesterase 4D): biochemical pActivity 5.28
- GABRG3 (gamma-aminobutyric acid type A receptor subunit gamma3): positive allosteric modulator; biochemical pActivity 6.28
- GABRA4 (gamma-aminobutyric acid type A receptor subunit alpha4): positive allosteric modulator; biochemical pActivity 6.28
- GABRA2 (gamma-aminobutyric acid type A receptor subunit alpha2): positive allosteric modulator; biochemical pActivity 6.28
- OPRK1 (opioid receptor kappa 1): biochemical pActivity 6.0
- GABRA6 (gamma-aminobutyric acid type A receptor subunit alpha6): positive allosteric modulator; biochemical pActivity 6.28
